Organism: Sus scrofa
Source: Gene Ontology annotations
Aspect: biological process
Evidence codes: IEA electronic annotation

Genes annotated directly (2):
- NEUROG1 (neurogenin 1): involved in, IEA
- TIFAB (TIFA inhibitor): involved in, IEA

Further genes annotated to more specific terms (20):
- MEF2C (myocyte enhancer factor 2C)
- SHH (sonic hedgehog signaling molecule)
- MEGF10 (multiple EGF like domains 10)
- WNT3A (Wnt family member 3A)
- ACTN3 (actinin alpha 3)
- MRTFB (myocardin related transcription factor B)
- SIRT2 (sirtuin 2)
- TGFB1 (transforming growth factor beta 1)
- SFMBT1 (Scm like with four mbt domains 1)
- SHOX2 (SHOX homeobox 2)
- TWIST1 (twist family bHLH transcription factor 1)
- MYOD1 (myogenic differentiation 1)
- MYF5 (myogenic factor 5)
- FGF3 (fibroblast growth factor 3)
- MYF6 (myogenic factor 6)
- CTNNB1 (catenin beta 1)
- RPL3L (ribosomal protein L3 like)
- MYOG (myogenin)
- FRMD4B (FERM domain containing 4B)
- DLL1 (delta like canonical Notch ligand 1)

GO term: regulation of muscle organ development
Any process that modulates the frequency, rate or extent of muscle development.
Identifier: GO:0048634
Parent terms: is a regulation of developmental process
Regulates: regulates muscle organ development
Child terms with annotated genes: regulation of striated muscle tissue development (18); negative regulation of muscle organ development (5); positive regulation of muscle organ development (12); regulation of ureter smooth muscle cell differentiation (1)
